# FGFR4 (fibroblast growth factor receptor 4)

Organism: Homo sapiens
Source: KEA3, GTEx.coexp library
Content: genes co-expressed with the kinase across GTEx samples

Co-expressed genes (300):
A1BG, A1CF, A2M, ABCC2, ABCC6, ABCC6P1, ABCC6P2, ABCG5, ABCG8, ACAA1, ACOT12, ACP2, ACP5, ACSM2A, ACSM2B, ACVRL1, ADAMTS8, ADGRG6, ADGRL2, ADH1A, ADH4, ADH6, ADRA1A, AFM, AFMID,
AGER, AGXT, AHSG, AKR1A1, AKR1C4, AKR7L, ALDH8A1, AMBP, ANG, ANGPTL3, APOA2, APOA5, APOC1, APOC2, APOC3, APOC4, APOH, APOM, ASGR1, ASL, BAAT, BMP5, C1RL-AS1, C2, C3P1,
C4BPA, C5, C8G, CACFD1, CACNA1D, CCDC68, CD4, CEMIP2, CES1, CFHR2, CFI, CGN, CLDN14, CMTM8, COL6A5, COL6A6, COLEC10, CPB2, CPS1, CTSH, CYB5A, CYP27A1, CYP2B7P, CYP2C8, CYP2C9,
CYP2D6, CYP2D7, CYP2E1, CYP4A11, CYP4A22, CYP4F2, CYP8B1, DBH-AS1, DECR2, DMGDH, DNAJC22, DPYS, ECEL1P2, EFCC1, EHHADH, EML4, EMP2, EPHX2, EVA1A, EXOC3L4, F11, F12, F13B, F7, F9,
FAM99B, FBP1, FCN3, FMO3, FOLR1, FOXA2, FOXA3, FTCD, FUOM, FZD5, GBP7, GCGR, GCHFR, GCKR, GGCX, GGT1, GGTLC1, GJB1, GLOD5, GLTPD2, GLYAT, GLYATL1, GLYCTK, GOLT1A, GPR39,
GPRC5A, GRB14, HAAO, HABP2, HAO1, HAO2, HGD, HGFAC, HISLA, HMGCL, HMGCS2, HNF1A, HNF4A, HNF4A-AS1, HPD, HPN, HRG, HSD11B1, HSD17B2, HSD17B6, HYAL1, IGFALS, IL32, INMT, ITIH1,
KHK, KLKB1, KMO, KNG1, LINC00543, LINC00922, LINC01169, LINC01558, LINC02016, LINC02027, LINC02362, LINC02428, LINC02499, LLGL2, LRCOL1, LTK, MASP2, MAT1A, MBL1P, MED4-AS1, MGAT4B, MIR4635, MOGAT2, MPST, MROCKI,
MS4A15, MST1, MST1L, MTARC2, MYO1B, NAGS, NAPSA, NAT2, NDNF, NKD2, NPC1L1, NR0B2, NR1H4, NR1I2, NR1I3, OR7E47P, OTC, PAH, PAPSS2, PARD6B, PARP12, PBLD, PCK2, PCSK9, PCTP,
PGCKA1, PGLYRP2, PIPOX, PKLR, PLA2G12B, PLG, PLGLA, PON1, PON3, PRAP1, PROC, PROSER2, PROZ, QPRT, RAB11FIP1, RAB17, RASSF7, RDH16, RGCC, RNF128, ROS1, RTKN2, RTP3, SARDH, SCP2,
SEC14L4, SEC16B, SEMA4G, SEPHS2, SEPSECS, SERPINA4, SERPINA6, SERPINC1, SERPIND1, SERPINF2, SFTA1P, SFTA2, SFTPA1, SFTPB, SFTPD, SGK2, SHFL, SLC10A1, SLC17A4, SLC17A9, SLC22A1, SLC22A25, SLC22A7, SLC22A9, SLC25A13,
SLC25A47, SLC26A1, SLC27A5, SLC28A1, SLC2A2, SLC34A2, SLC37A4, SLC38A3, SLC38A4, SLC39A5, SLC39A8, SLC6A4, SLCO1B3, SLCO2A1, SLCO2B1, SMLR1, SULT1A2, TBX2, TBX4, TCF21, TCIM, TDO2, TFPI, TFR2, TM4SF4,
TMEM100, TMEM125, TMEM139, TMEM176A, TMEM176B, TMEM82, TMPRSS6, TP53INP1, TST, TTC31, TTC36, TTC38, TTR, TXNDC11, UGT2B15, UGT2B7, UPB1, UROC1, VAV2, VEGFD, VIPR1, VTN, WNT2, WNT3A, XYLB
